calcium ion transport from cytosol to endoplasmic reticulum
Sus scrofa, Gene Ontology annotations

The directed movement of calcium ion from cytosol to endoplasmic reticulum.

Identifier: GO:1903515
Parent terms: is a cytosol to endoplasmic reticulum transport; is a calcium ion transmembrane transport
Aspect: biological process
Evidence codes: IEA electronic annotation; ISS sequence or structural similarity

Genes annotated directly (1):
- ATP2A2 (ATPase sarcoplasmic/endoplasmic reticulum Ca2+ transporting 2): involved in, ISS; IEA
